Monocytes, NA
Homo sapiens, singleCellBase

Subtypes: Cycling monocytes; Inflammatory monocytes
Papers: Intra-and Inter-cellular Rewiring of Human Colon during Uicerative Colitis | Transcriptional and Functional Analysis of CD1c+ Human Dendritic Cells Identifies a CD163+ Subset Priming CD8+CD103+ T Cells | ILoReg:a tool for high-resolution cell population identification from single-cell RNA-seq data
Tissue: NA

Markers, PMID 31348891 (40):
- HLA-DRA (major histocompatibility complex, class II, DR alpha)
- HLA-DRB1 (major histocompatibility complex, class II, DR beta 1)
- HLA-DQB1 (major histocompatibility complex, class II, DQ beta 1)
- HLA-DRB5 (major histocompatibility complex, class II, DR beta 5)
- CALHM6 (calcium homeostasis modulator family member 6)
- PLA2G7 (phospholipase A2 group VII)
- LILRB4 (leukocyte immunoglobulin like receptor B4)
- HLA-DPB1 (major histocompatibility complex, class II, DP beta 1)
- SPI1 (Spi-1 proto-oncogene)
- DSE1L3
- SDS (serine dehydratase)
- IGSF6 (immunoglobulin superfamily member 6)
- LST1 (leukocyte specific transcript 1)
- MS4A7 (membrane spanning 4-domains A7)
- CD
- C1QA (complement C1q A chain)
- FCER1G (Fc epsilon receptor Ig)
- RSE6
- AIF1 (allograft inflammatory factor 1)
- OLR1 (oxidized low density lipoprotein receptor 1)
- VSIG4 (V-set and immunoglobulin domain containing 4)
- HLA-DMB (major histocompatibility complex, class II, DM beta)
- CPVL (carboxypeptidase vitellogenic like)
- FCGR1A (Fc gamma receptor Ia)
- IL1B (interleukin 1 beta)
- TYROBP (transmembrane immune signaling adaptor TYROBP)
- HLA-DMA (major histocompatibility complex, class II, DM alpha)
- LYZ (lysozyme)
- C1QC (complement C1q C chain)
- STMN1 (stathmin 1)
- P2RY6 (pyrimidinergic receptor P2Y6)
- MS4A6A (membrane spanning 4-domains A6A)
- IL1RN (interleukin 1 receptor antagonist)
- HLA-DPA1 (major histocompatibility complex, class II, DP alpha 1)
- TUBA1B (tubulin alpha 1b)
- MS4A4A (membrane spanning 4-domains A4A)
- CD74 (CD74 molecule)
- C1QB (complement C1q B chain)
- HLA-DQA1 (major histocompatibility complex, class II, DQ alpha 1)
- SCN4B (sodium voltage-gated channel beta subunit 4)

Markers, PMID 31348891 (40):
AIF1 C5AR1 CD300C CD74 CFP CLEC10A CLEC12A CSF3R CST3 CSTA EREG FCER1G FCN1 FPR1 HLA-DMA HLA-DPA1 HLA-DPB1 HLA-DQA1 HLA-DQB1 HLA-DRA HLA-DRB1 HLA-DRB5 I IL1B IL1RN
LILRA2 LILRA3 LILRA5 LILRB2 LST1 LYZ MS4A6A OLR1 S100A8 S100A9 SPI1 SRGN TIFAB TREM1 TYROBP

Markers, PMID 31348891 (38):
- CD1E (CD1e molecule)
- SIGLEC7 (sialic acid binding Ig like lectin 7)
- FCGR1BP (Fc gamma receptor Ib, pseudogene)
- RP5-899E9.1
- FCGR1A (Fc gamma receptor Ia)
- VSIG4 (V-set and immunoglobulin domain containing 4)
- IGSF6 (immunoglobulin superfamily member 6)
- LILRB5 (leukocyte immunoglobulin like receptor B5)
- ASGR2 (asialoglycoprotein receptor 2)
- CSF3R (colony stimulating factor 3 receptor)
- CSF1R (colony stimulating factor 1 receptor)
- FPR3 (formyl peptide receptor 3)
- LILRB2 (leukocyte immunoglobulin like receptor B2)
- CPVL (carboxypeptidase vitellogenic like)
- AIF1 (allograft inflammatory factor 1)
- CD209 (CD209 molecule)
- HLA-DRA (major histocompatibility complex, class II, DR alpha)
- MSR1 (macrophage scavenger receptor 1)
- PKD2L1 (polycystin 2 like 1, transient receptor potential cation channel)
- CLEC10A (C-type lectin domain containing 10A)
- CLEC9A (C-type lectin domain containing 9A)
- LRRC
- F13A1 (coagulation factor XIII A chain)
- MS4A7 (membrane spanning 4-domains A7)
- RP11-556E13.1
- LYZ (lysozyme)
- CRHBP (corticotropin releasing hormone binding protein)
- MNDA (myeloid cell nuclear differentiation antigen)
- DSE1L3
- RP11-365O16.3
- ADORA3 (adenosine A3 receptor)
- CD163 (CD163 molecule)
- MPEG1 (macrophage expressed 1)
- MS4A6A (membrane spanning 4-domains A6A)
- MS4A4A (membrane spanning 4-domains A4A)
- SDS (serine dehydratase)
- TREM2 (triggering receptor expressed on myeloid cells 2)
- P2RY13 (purinergic receptor P2Y13)

Markers, PMID 32610077 (3):
C5AR1, G0S2, SOD2

Markers, PMID 33151294 (1):
CST3
